microRNA: rno-miR-18a-5p
Species: Rattus norvegicus
Database: miRDB v6.0
Method: targets predicted by MirTarget, scored from 50 to 100; a score above 80 is most likely real

Predicted targets, score 80 to 90 (29):
Smad2 Gpr37 Patj Crppa Sim2 Il24 Bco2 Plag1 Tmx4 Rabgap1 Hif1a Ccn2 Add3 Ptgfr Alpl Klf6 Fchsd2 Zbtb4 Mapk1 Crebl2 Slc12a6 Pex3 Trim2 Sh3bp4 Spata1
Btbd35f9 Apc2 Etv6 Ccl11

Predicted targets, score 90 to 100 (16):
Ptgfrn, Trappc10, Sorbs2, Eri1, Map7d1, Gigyf1, Runx1, Klhl20, Pnisr, Zfp367, Epb41l1, Tbccd1, Cdk19, Kpna6, Tmem170b, Nr1h2
